# increased circulating lactate level

Organism: Mus musculus (genes given as human orthologs)
Source: Harmonizome dataset MPO Gene-Phenotype Associations
Set type: phenotype
Association: gene-phenotype associations from phenotyping studies of knockout mice
Measurement: association by various assays depending on phenotype

greater amount of lactate in the blood which is produced from pyruvate by lactate dehydrogenase (Mammalian Phenotype Ontology, MP_0013405)

Genes (8):
BCS1L, ESRRG, ETHE1, MT-CO1, PCK1, SCG5, SLC25A4, TXNIP

Link: http://www.informatics.jax.org/searches/Phat.cgi?id=MP:0013405
